Organism: Homo sapiens
Source: miEAA, NPInter mature

microRNAs (77):
- hsa-miR-103a-2-5p
- hsa-miR-106a-3p
- hsa-miR-106b-3p
- hsa-miR-107
- hsa-miR-1226-3p
- hsa-miR-1252-5p
- hsa-miR-1253
- hsa-miR-1255b-5p
- hsa-miR-130a-3p
- hsa-miR-130b-3p
- hsa-miR-1321
- hsa-miR-135a-3p
- hsa-miR-142-3p
- hsa-miR-149-3p
- hsa-miR-15a-3p
- hsa-miR-15b-3p
- hsa-miR-16-1-3p
- hsa-miR-17-3p
- hsa-miR-185-3p
- hsa-miR-195-3p
- hsa-miR-196a-3p
- hsa-miR-196b-3p
- hsa-miR-20a-3p
- hsa-miR-20b-3p
- hsa-miR-2116-3p
- hsa-miR-22-3p
- hsa-miR-222-3p
- hsa-miR-2278
- hsa-miR-25-3p
- hsa-miR-2909
- hsa-miR-299-3p
- hsa-miR-301a-3p
- hsa-miR-301b-3p
- hsa-miR-30c-1-3p
- hsa-miR-30c-2-3p
- hsa-miR-3125
- hsa-miR-3150a-3p
- hsa-miR-3162-5p
- hsa-miR-3175
- hsa-miR-3185
- hsa-miR-3195
- hsa-miR-32-3p
- hsa-miR-325
- hsa-miR-33b-3p
- hsa-miR-363-3p
- hsa-miR-367-3p
- hsa-miR-424-3p
- hsa-miR-4270
- hsa-miR-4278
- hsa-miR-4290
- hsa-miR-4295
- hsa-miR-4306
- hsa-miR-4310
- hsa-miR-432-3p
- hsa-miR-454-3p
- hsa-miR-496
- hsa-miR-497-3p
- hsa-miR-515-3p
- hsa-miR-517b-3p
- hsa-miR-519d-3p
- hsa-miR-519e-3p
- hsa-miR-526b-3p
- hsa-miR-539-5p
- hsa-miR-548t-5p
- hsa-miR-576-3p
- hsa-miR-586
- hsa-miR-628-3p
- hsa-miR-641
- hsa-miR-649
- hsa-miR-665
- hsa-miR-744-3p
- hsa-miR-921
- hsa-miR-92a-1-5p
- hsa-miR-92b-3p
- hsa-miR-93-3p
- hsa-miR-942-5p
- hsa-miR-98-5p

microRNA set: COG1
